Organism: Homo sapiens
Source: Harmonizome dataset Reactome Pathways 2014
Set type: pathway

Genes (90):
AURKAIP1, CHCHD1, DAP3, GADD45GIP1, GFM1, GFM2, KGD4, MRPL1, MRPL10, MRPL11, MRPL12, MRPL13, MRPL14, MRPL15, MRPL16, MRPL17, MRPL18, MRPL19, MRPL2, MRPL20, MRPL21, MRPL22, MRPL23, MRPL24, MRPL27,
MRPL28, MRPL3, MRPL30, MRPL32, MRPL33, MRPL34, MRPL35, MRPL36, MRPL37, MRPL38, MRPL39, MRPL4, MRPL40, MRPL41, MRPL42, MRPL43, MRPL44, MRPL45, MRPL46, MRPL47, MRPL48, MRPL49, MRPL50, MRPL51, MRPL52,
MRPL53, MRPL54, MRPL55, MRPL58, MRPL9, MRPS10, MRPS11, MRPS12, MRPS14, MRPS15, MRPS16, MRPS17, MRPS18A, MRPS18B, MRPS18C, MRPS21, MRPS22, MRPS23, MRPS24, MRPS25, MRPS26, MRPS27, MRPS28, MRPS30, MRPS31,
MRPS33, MRPS34, MRPS35, MRPS5, MRPS6, MRPS7, MRPS9, MRRF, MTFMT, MTIF2, MTIF3, MTRF1L, PTCD3, TSFM, TUFM

Set: Mitochondrial translation
The chemical reactions and pathways resulting in the formation of a protein in a mitochondrion. This is a ribosome-mediated process in which the information in messenger RNA (mRNA) is used to specify the sequence of amino acids in the protein; the mitochondrion has its own ribosomes and transfer RNAs, and uses a genetic code that differs from the nuclear code. (Gene Ontology, GO_0032543)
Link: http://www.reactome.org/PathwayBrowser/#/R-HSA-5368287
